# PMC7876385 F3

Organism: Homo sapiens
Source: Enrichr library PFOCR Pathways 2023
Set type: genes read from a pathway figure of a published paper
Resource: https://pfocr.wikipathways.org/

Genes (10):
ABCG2, APC, AXIN1, GLI2, GSK3B, LRP6, MTOR, PTCH1, PTEN, STAT3

Study: PMC7876385
